Structure: oral epithelium (part 2 of 2)
Species: Mus musculus
Database: Alliance of Genome Resources curated wild-type expression
Identifier: EMAPA:26942
Parent terms: is a oral region epithelium; part of oral region; part of oral mucosa
Aspect: anatomical structure

Genes expressed here, continued:
- Krt6b (keratin 6B): (TS24, RNA in situ) PMID:11118885
- Krt7: (TS23, RNA in situ) PMID:21267068; (TS21, immunohistochemistry) PMID:26628486; 1 more
- Krt74: (TS28, knock-in reporter) PMID:24194600
- Krt8: (TS23, RNA in situ) PMID:21267068
- Kyat1: (TS23, RNA in situ) PMID:21267068
- Lama3: (TS23, RNA in situ) PMID:21267068; (TS24, immunohistochemistry) PMID:18757743
- Lama5: (TS23, RNA in situ) PMID:21267068; (TS24, immunohistochemistry) PMID:18757743
- Lamb1: (TS24, immunohistochemistry) PMID:18757743
- Lamb2: (TS24, immunohistochemistry) PMID:18757743
- Lamb3: (TS24, immunohistochemistry) PMID:18757743; (TS28, knock-in reporter) PMID:24194600
- Lamc1: (TS24, immunohistochemistry) PMID:18757743
- Lamc2: (TS23, RNA in situ) PMID:21267068; (TS24, immunohistochemistry) PMID:18757743
- Lce1f (late cornified envelope 1F): (TS28, knock-in reporter) PMID:24194600
- Lef1: (TS20, RNA in situ) PMID:7958926
- Lfng: (TS19, RNA in situ) PMID:10704873; (TS20, RNA in situ) PMID:10704873
- Lgals3: (TS28, knock-in reporter) PMID:24194600
- Lgi2: (TS23, RNA in situ) PMID:21267068
- Limk2: (TS23, RNA in situ) PMID:21267068
- Lin28a: (TS19, immunohistochemistry) PMID:28683410
- Lin28b: (TS19, immunohistochemistry) PMID:28683410
- Lmcd1: (TS23, RNA in situ) PMID:21267068
- Lpp: (TS28, knock-in reporter) PMID:24194600
- Lrrk1: (TS28, knock-in reporter) PMID:24194600; (TS20, RNA in situ) PMID:23675505
- Ltf: (TS25, RNA in situ) PMID:10098524
- Luzp1 (leucine zipper protein 1): (TS23, RNA in situ) PMID:21267068
- Lypd3: (TS28, immunohistochemistry) PMID:21339181
- Map2k1: (TS23, immunohistochemistry) PMID:18203667; (TS24, immunohistochemistry) PMID:18203667; 3 more
- Map2k2: (TS24, immunohistochemistry) PMID:18203667; (TS22, immunohistochemistry) PMID:18203667; 2 more
- Map3k1: (TS23, RNA in situ) PMID:21267068
- Mapk1: (TS23, immunohistochemistry) PMID:18203667; (TS21, immunohistochemistry) PMID:28825193; 2 more
- Mapk13: (TS23, RNA in situ) PMID:21267068
- Mapk3: (TS21, immunohistochemistry) PMID:28825193; (TS21, immunohistochemistry) PMID:18203667; 2 more
- Mapkapk3: (TS23, RNA in situ) PMID:21267068
- Mapkbp1: (TS28, knock-in reporter) PMID:24194600
- Marchf3: (TS28, knock-in reporter) PMID:24194600
- Marveld2 (MARVEL (membrane-associating) domain containing 2): (TS28, knock-in reporter) PMID:24194600
- Mdk: (TS22, immunohistochemistry) PMID:7867507; (TS19, immunohistochemistry) PMID:7698992; 1 more
- Mecp2: (TS22, RNA in situ) PMID:15780747; (TS24, RNA in situ) PMID:15780747
- Meis2: (TS19, RNA in situ) PMID:9337137; (TS21, RNA in situ) PMID:9337137
- Mex3b: (TS28, knock-in reporter) PMID:24194600
- Mid2: (TS22, RNA in situ) PMID:10400986
- Mir140 (microRNA 140): (TS24, RNA in situ) PMID:20102707
- Mir204: (TS23, RNA in situ) PMID:21267068
- Mir205: (TS22, knock-in reporter) PMID:24116130
- Mir711: (TS26, RNA in situ) PMID:20102707
- Mlh1: (TS28, knock-in reporter) PMID:24194600
- Mmgt2: (TS28, knock-in reporter) PMID:24194600
- Mmp16: (TS28, knock-in reporter) PMID:24194600
- Mmp3: (TS20, immunohistochemistry) PMID:10985432
- Mmp9: (TS20, immunohistochemistry) PMID:10985432
- Mob2: (TS28, knock-in reporter) PMID:24194600
- Msx1: (TS17, RNA in situ) PMID:9707326
- Msx2: (TS18, RNA in situ) PMID:7577436; (TS24, RNA in situ) PMID:1358591; 4 more
- mt-Atp6: (TS17, RNA in situ) PMID:21213027
- Mt1: (TS23, RNA in situ) PMID:21267068
- Myb: (TS23, RNA in situ) PMID:21267068
- Mycl: (TS23, RNA in situ) PMID:21267068
- Nanog: (TS23, immunohistochemistry) PMID:30654938
- Nbl1 (NBL1, DAN family BMP antagonist): (TS23, RNA in situ) PMID:21267068
- Ncoa6: (TS27, RNA in situ) PMID:10681503
- Nectin4: (TS23, RNA in situ) PMID:21267068
- Nedd4: (TS28, knock-in reporter) PMID:24194600
- Nedd8: (TS24, RNA in situ) PMID:15183309
- Nefl: (TS23, RNA in situ) PMID:21267068
- Neo1: (TS20, RNA in situ) PMID:12889066; (TS19, RNA in situ) PMID:12889066; 1 more
- Nf1: (TS24, immunohistochemistry) PMID:8314000
- Nfkbia: (TS20, RNA in situ) PMID:23239958
- Nhs: (TS20, immunohistochemistry) PMID:19447104
- Nid1: (TS24, immunohistochemistry) PMID:18757743
- Nid2: (TS28, knock-in reporter) PMID:24194600; (TS24, immunohistochemistry) PMID:18757743
- Nipal3: (TS23, RNA in situ) PMID:21267068
- Nisch: (TS28, knock-in reporter) PMID:24194600
- Nme7: (TS23, RNA in situ) PMID:21267068
- Nog (noggin): (TS21, RNA in situ) PMID:20727875; (TS20, RNA in situ) PMID:20727875; 5 more
- Notch1 (notch 1): (TS28, knock-in reporter) PMID:24194600
- Npnt: (TS24, immunohistochemistry) PMID:18757743; (TS21, immunohistochemistry) PMID:11470831
- Nr1d1: (TS28, knock-in reporter) PMID:24194600
- Nr3c1 (nuclear receptor subfamily 3, group C, member 1): (TS22, immunohistochemistry) PMID:8071426; (TS22, immunohistochemistry) PMID:8274408; 1 more
- Nrbp2: (TS28, knock-in reporter) PMID:24194600
- Nrxn1: (TS23, RNA in situ) PMID:21267068
- Nsd3: (TS28, knock-in reporter) PMID:24194600
- Ntn1: (TS24, immunohistochemistry) PMID:18757743; (TS21, RNA in situ) PMID:12889066; 3 more
- Ntn4: (TS24, immunohistochemistry) PMID:18757743
- Nub1: (TS28, knock-in reporter) PMID:24194600
- Nxn: (TS28, knock-in reporter) PMID:24194600
- Ocln: (TS25, immunohistochemistry) PMID:12507281; (TS22, immunohistochemistry) PMID:12507281
- Ofd1: (TS22, RNA in situ) PMID:11179005; (TS24, RNA in situ) PMID:11179005
- Oma1: (TS23, RNA in situ) PMID:21267068
- Or10ad1c: (TS23, RNA in situ) PMID:21267068
- Orai1: (TS28, immunohistochemistry) PMID:26178077
- Otub1: (TS28, knock-in reporter) PMID:24194600
- Otud6b: (TS28, knock-in reporter) PMID:24194600
- Otx1 (orthodenticle homeobox 1): (TS25, RNA in situ) PMID:8101484; (TS23, RNA in situ) PMID:21267068; 1 more
- Otx2: (TS17, knock-in reporter) PMID:7588062
- Ovol1: (TS23, RNA in situ) PMID:21267068
- Papln: (TS24, immunohistochemistry) PMID:18757743
- Pard3: (TS28, knock-in reporter) PMID:24194600
- Parp9: (TS22, RNA in situ) PMID:18069692
- Pawr: (TS28, knock-in reporter) PMID:24194600
- Pbx1: (TS20, immunohistochemistry) PMID:11118899; (TS24, immunohistochemistry) PMID:11118899; 1 more
- Pcnx3: (TS28, knock-in reporter) PMID:24194600
- Pcp4l1: (TS28, knock-in reporter) PMID:24194600
- Pdcd1lg2: (TS26, immunohistochemistry) PMID:23090063; (TS22, immunohistochemistry) PMID:23090063; 1 more
- Pde9a: (TS23, RNA in situ) PMID:21267068
- Pdgfa: (TS22, immunohistochemistry) PMID:7649812; (TS21, RNA in situ) PMID:20981831; 2 more
- Pdgfb: (TS22, immunohistochemistry) PMID:7649812; (TS23, immunohistochemistry) PMID:7649812; 1 more
- Pdgfc: (TS21, RNA in situ) PMID:20981831; (TS20, RNA in situ) PMID:10960785
- Pdgfra: (TS22, immunohistochemistry) PMID:8901196; (TS22, immunohistochemistry) PMID:7649812; 2 more
- Pdgfrb (platelet derived growth factor receptor, beta polypeptide): (TS22, immunohistochemistry) PMID:8901196
- Pdlim1 (PDZ and LIM domain 1 (elfin)): (TS23, RNA in situ) PMID:21267068
- Perp: (TS21, RNA in situ) PMID:24865245; (TS22, RNA in situ) PMID:24865245; 6 more
- Pes1: (TS28, knock-in reporter) PMID:24194600
- Pgk1: (TS23, RNA in situ) PMID:18228199; (TS18, RNA in situ) PMID:18228199
- Pik3ip1: (TS23, RNA in situ) PMID:21267068
- Pik3r1: (TS22, immunohistochemistry) PMID:18203667
- Pink1: (TS28, knock-in reporter) PMID:24194600
- Pitx1: (TS20, RNA in situ) PMID:10625557; (TS19, RNA in situ) PMID:8755540; 7 more
- Pitx2 (paired-like homeodomain transcription factor 2): (TS20, RNA in situ) PMID:41253813; (TS19, RNA in situ) PMID:10625557; 5 more
- Pkd1: (TS28, knock-in reporter) PMID:24194600
- Pkp1: (TS23, RNA in situ) PMID:21267068
- Plau: (TS28, knock-in reporter) PMID:24194600
- Plcd3: (TS23, RNA in situ) PMID:21267068
- Plpp3: (TS28, knock-in reporter) PMID:24194600
- Pltp: (TS19, RNA in situ) PMID:30875130; (TS21, RNA in situ) PMID:30875130
- Plxna1 (plexin A1): (TS24, RNA in situ) PMID:15661641; (TS23, RNA in situ) PMID:15661641; 1 more
- Plxna2: (TS22, RNA in situ) PMID:15661641
- Plxna3: (TS22, RNA in situ) PMID:15661641
- Plxna4: (TS22, RNA in situ) PMID:15661641
- Plxnb1: (TS23, RNA in situ) PMID:15661641; (TS24, RNA in situ) PMID:15661641; 1 more
- Plxnb2: (TS22, RNA in situ) PMID:15661641
- Pmepa1: (TS28, knock-in reporter) PMID:24194600
- Pon2: (TS28, knock-in reporter) PMID:24194600
- Postn: (TS24, RNA in situ) PMID:15042709
- Pou5f1: (TS19, immunohistochemistry) PMID:22159899
- Ppargc1a: (TS23, RNA in situ) PMID:21267068
- Ppt2: (TS28, knock-in reporter) PMID:24194600
- Prdm1: (TS26, immunohistochemistry) PMID:12204275
- Prdm16: (TS22, RNA in situ) PMID:19853285; (TS17, RNA in situ) PMID:19853285
- Prdm4 (PR domain containing 4): (TS28, knock-in reporter) PMID:24194600
- Prkab1: (TS28, knock-in reporter) PMID:24194600
- Prkab2: (TS28, knock-in reporter) PMID:24194600
- Prkci: (TS23, RNA in situ) PMID:21267068
- Prr15: (TS23, RNA in situ) PMID:21267068
- Pten: (TS25, RNA in situ) PMID:10381580; (TS21, immunohistochemistry) PMID:18203667; 1 more
- Ptgdr: (TS23, RNA in situ) PMID:21267068
- Ptk7: (TS28, knock-in reporter) PMID:24194600
- Ptprf: (TS22, RNA in situ) PMID:9784606
- Ptpru: (TS20, RNA in situ) PMID:9510027
- Rab23: (TS28, knock-in reporter) PMID:24194600
- Rapgef5: (TS20, RNA in situ) PMID:31163262; (TS22, RNA in situ) PMID:31163262; 3 more
- Rara: (TS21, RNA in situ) PMID:10842077
- Rarb: (TS19, RNA in situ) PMID:10842077
- Rarg: (TS22, RNA in situ) PMID:2161730; (TS21, RNA in situ) PMID:10842077
- Rb1: (TS22, immunohistochemistry) PMID:12627794
- Rbl1: (TS22, immunohistochemistry) PMID:12627794
- Rbl2: (TS22, immunohistochemistry) PMID:12627794
- Rbms1 (RNA binding motif, single stranded interacting protein 1): (TS28, knock-in reporter) PMID:24194600
- Rcc2: (TS28, knock-in reporter) PMID:24194600
- Rell2: (TS24, immunohistochemistry) PMID:18757743
- Rgs5: (TS28, knock-in reporter) PMID:24194600
- Rhov (ras homolog family member V): (TS23, RNA in situ) PMID:21267068
- Ripk4: (TS23, RNA in situ) PMID:21267068
- Rnf121: (TS28, knock-in reporter) PMID:24194600
- Rnf144b: (TS23, RNA in situ) PMID:21267068
- Rnf32: (TS23, RNA in situ) PMID:21267068
- Rps6ka1: (TS20, RNA in situ) PMID:24416220
- Rps6ka6: (TS20, RNA in situ) PMID:24416220
- Rtraf: (TS28, knock-in reporter) PMID:24194600
- Runx1: (TS24, RNA in situ) PMID:14516670; (TS20, RNA in situ) PMID:14516670
- Runx1t1: (TS28, knock-in reporter) PMID:24194600
- Rxra: (TS24, RNA in situ) PMID:8199055
- S100a14: (TS23, RNA in situ) PMID:21267068
- Sack1f: (TS23, RNA in situ) PMID:21267068
- Sbsn: (TS24, RNA in situ) PMID:32884021
- Scube3: (TS22, knock-in reporter) PMID:20957652; (TS19, RNA in situ) PMID:17258941
- Sdc1: (TS22, immunohistochemistry) PMID:9712528; (TS22, immunohistochemistry) PMID:7867507; 1 more
- Sdc4: (TS26, immunohistochemistry) PMID:25174688; (TS22, RNA in situ) PMID:32220631; 2 more
- Selenbp2: (TS23, RNA in situ) PMID:21267068
- Sema3a: (TS20, RNA in situ) PMID:21793640; (TS19, RNA in situ) PMID:21793640
- Sema3f: (TS28, knock-in reporter) PMID:24194600
- Septin5: (TS28, knock-in reporter) PMID:24194600
- Serf2: (TS28, knock-in reporter) PMID:24194600
- Serpina5: (TS22, immunohistochemistry) PMID:20229239; (TS19, RNA in situ) PMID:20229239
- Serpinb10: (TS23, RNA in situ) PMID:21267068
- Serpinb12: (TS28, knock-in reporter) PMID:24194600
- Serpinb5: (TS23, RNA in situ) PMID:21267068
- Shc4: (TS24, immunohistochemistry) PMID:21117147
- Shh: (TS19, RNA in situ) PMID:16168717; (TS19, RNA in situ) PMID:25252942; 14 more
- Sim2: (TS24, RNA in situ) PMID:8812055
- Six4: (TS21, RNA in situ) PMID:21978088
- Slc1a4: (TS28, immunohistochemistry) PMID:15631009
- Slc38a7: (TS23, RNA in situ) PMID:21267068
- Slc6a15: (TS24, RNA in situ) PMID:15226823
- Slk: (TS23, RNA in situ) PMID:21267068
- Smad1: (TS20, RNA in situ) PMID:9566949
- Smad2: (TS20, RNA in situ) PMID:9566949; (TS21, immunohistochemistry) PMID:28825193; 1 more
- Smad3: (TS23, immunohistochemistry) PMID:12815624; (TS21, immunohistochemistry) PMID:28825193; 2 more
- Smoc1: (TS24, immunohistochemistry) PMID:18757743
- Smoc2: (TS22, RNA in situ) PMID:22152679; (TS20, RNA in situ) PMID:22152679; 1 more
- Snapc1: (TS28, knock-in reporter) PMID:24194600
- Snx31: (TS23, RNA in situ) PMID:21267068
- Sod3: (TS24, RNA in situ) PMID:21156216
- Sort1: (TS28, knock-in reporter) PMID:24194600
- Sostdc1: (TS23, RNA in situ) PMID:21267068
- Sox2: (TS26, immunohistochemistry) PMID:23462476; (TS26, immunohistochemistry) PMID:30658984; 15 more
- Sox9: (TS21, RNA in situ) PMID:9541211; (TS22, immunohistochemistry) PMID:26538639
- Spint2: (TS23, RNA in situ) PMID:21267068
- Spo11: (TS23, RNA in situ) PMID:21267068
- Spp1: (TS24, immunohistochemistry) PMID:7785919
- Spred2: (TS19, knock-in reporter) PMID:20882678; (TS21, knock-in reporter) PMID:20882678
- Spry2: (TS20, RNA in situ) PMID:11960706
- Sptbn2: (TS28, knock-in reporter) PMID:24194600
- St14: (TS23, RNA in situ) PMID:21267068
- Stam2: (TS26, knock-in reporter) PMID:22143071
- Stard10: (TS28, knock-in reporter) PMID:24194600
- Stc1: (TS21, immunohistochemistry) PMID:10810309
- Stk11: (TS25, RNA in situ) PMID:10381580
- Stk40: (TS23, RNA in situ) PMID:21267068
- Strn4: (TS28, knock-in reporter) PMID:24194600
- Sulf1: (TS17, RNA in situ) PMID:18213582
- Sun2: (TS28, knock-in reporter) PMID:24194600
- Syt1: (TS23, RNA in situ) PMID:21267068
- T: (TS23, RNA in situ) PMID:21267068
- Tac1: (TS23, RNA in situ) PMID:7545574
- Tacc1 (transforming, acidic coiled-coil containing protein 1): (TS24, immunohistochemistry) PMID:16496324
- Tango2: (TS21, RNA in situ) PMID:8268909
- Tbx1: (TS16, RNA in situ) PMID:19233155; (TS17, RNA in situ) PMID:19233155; 2 more
- Tbx22: (TS21, RNA in situ) PMID:12374769; (TS21, RNA in situ) PMID:12666195; 1 more
- Tcaf2: (TS23, RNA in situ) PMID:21267068
- Tcaim: (TS28, knock-in reporter) PMID:24194600
- Tdg: (TS26, RNA in situ) PMID:9794235; (TS22, RNA in situ) PMID:9794235
- Tead3: (TS25, RNA in situ) PMID:9671946; (TS23, RNA in situ) PMID:9671946
- Tent4a: (TS28, knock-in reporter) PMID:24194600
- Tent5a: (TS21, RNA in situ) PMID:19740458
- Tfap2a: (TS22, RNA in situ) PMID:33460639; (TS20, RNA in situ) PMID:33460639; 1 more
- Tfap2b: (TS20, RNA in situ) PMID:33460639; (TS21, RNA in situ) PMID:33460639
- Tff3: (TS23, immunohistochemistry) PMID:28485250; (TS26, immunohistochemistry) PMID:28485250; 3 more
- Tgfb1: (TS21, immunohistochemistry) PMID:28825193
- Tgfb2: (TS19, immunohistochemistry) PMID:19109099; (TS20, immunohistochemistry) PMID:19109099
- Tgfb3 (transforming growth factor, beta 3): (TS22, immunohistochemistry) PMID:23089732
- Tgfbr1: (TS23, immunohistochemistry) PMID:10949049; (TS22, immunohistochemistry) PMID:10949049; 1 more
- Tgfbr3: (TS22, immunohistochemistry) PMID:10949049
- Tgm3: (TS28, knock-in reporter) PMID:24194600
- Them5: (TS23, RNA in situ) PMID:21267068
- Tjp3: (TS25, immunohistochemistry) PMID:12507281; (TS26, immunohistochemistry) PMID:12507281
- Tmcc3: (TS22, RNA in situ) PMID:27697108
- Tmem132a: (TS28, knock-in reporter) PMID:24194600; (TS22, RNA in situ) PMID:35690356
- Tmem132c: (TS22, RNA in situ) PMID:35690356
- Tmem161b: (TS28, knock-in reporter) PMID:24194600
- Tmem43: (TS28, knock-in reporter) PMID:24194600
- Tmem51: (TS28, knock-in reporter) PMID:24194600
- Tmprss11d: (TS23, RNA in situ) PMID:21267068
- Tmsb10 (thymosin beta 10): (TS17, RNA in situ) PMID:24623079; (TS20, RNA in situ) PMID:24623079
- Tmsb4x: (TS22, RNA in situ) PMID:24623079; (TS23, immunohistochemistry) PMID:22344518; 3 more
- Tnfrsf19: (TS18, RNA in situ) PMID:12972005; (TS20, RNA in situ) PMID:12972005
- Tnfrsf1a: (TS28, knock-in reporter) PMID:24194600
- Tnip1: (TS28, knock-in reporter) PMID:24194600
- Tnpo2: (TS28, knock-in reporter) PMID:24194600
- Tomm6: (TS28, knock-in reporter) PMID:24194600
- Tor1aip2: (TS17, RNA in situ) PMID:20623326; (TS20, RNA in situ) PMID:20623326
- Tpbg: (TS21, immunohistochemistry) PMID:15977177
- Tpcn2: (TS28, knock-in reporter) PMID:24194600
- Trim29: (TS23, RNA in situ) PMID:21267068
- Trp53: (TS28, knock-in reporter) PMID:24194600
- Trp63 (transformation related protein 63): (TS22, immunohistochemistry) PMID:33715275; (TS23, RNA in situ) PMID:21267068; 4 more
- Trpm7: (TS28, knock-in reporter) PMID:24194600
- Tspan11: (TS28, knock-in reporter) PMID:24194600
- Tuft1: (TS23, RNA in situ) PMID:21267068
- Tulp3: (TS28, knock-in reporter) PMID:24194600
- Twist1: (TS23, immunohistochemistry) PMID:18697225
- Txnip: (TS28, knock-in reporter) PMID:24194600
- Ube2b: (TS28, knock-in reporter) PMID:24194600
- Ube3c: (TS28, knock-in reporter) PMID:24194600
- Ugt1a6b: (TS23, RNA in situ) PMID:21267068
- Usp14: (TS28, knock-in reporter) PMID:24194600
- Usp2: (TS28, knock-in reporter) PMID:24194600
- Usp22: (TS28, knock-in reporter) PMID:24194600
- Usp3: (TS28, knock-in reporter) PMID:24194600
- Usp38: (TS28, knock-in reporter) PMID:24194600
- Vav3: (TS23, RNA in situ) PMID:21267068
- Vax1: (TS17, RNA in situ) PMID:9636075; (TS20, RNA in situ) PMID:9636075
- Vps4a: (TS28, knock-in reporter) PMID:24194600
- Vwa1 (von Willebrand factor A domain containing 1): (TS24, immunohistochemistry) PMID:18757743
- Vwc2: (TS24, immunohistochemistry) PMID:18757743
- Wdpcp: (TS23, RNA in situ) PMID:21267068
- Wnt10a: (TS20, RNA in situ) PMID:38274045; (TS21, RNA in situ) PMID:19598129; 1 more
- Wnt10b: (TS19, RNA in situ) PMID:10415363
- Wnt3: (TS21, RNA in situ) PMID:41253813; (TS19, RNA in situ) PMID:41253813; 2 more
- Wnt4: (TS21, RNA in situ) PMID:19598129; (TS19, RNA in situ) PMID:10415363; 1 more
- Wnt6: (TS21, RNA in situ) PMID:41253813; (TS21, RNA in situ) PMID:10415363; 3 more
- Wnt7b: (TS23, RNA in situ) PMID:21267068; (TS17, RNA in situ) PMID:10781055; 2 more
- Xpot: (TS28, knock-in reporter) PMID:24194600
- Yod1: (TS28, knock-in reporter) PMID:24194600
- Zbtb7b: (TS23, RNA in situ) PMID:21267068
- Zfp219: (TS23, RNA in situ) PMID:21267068
- Zfp354c (zinc finger protein 354C): (TS24, immunohistochemistry) PMID:12070276
- Zfp503: (TS19, RNA in situ) PMID:18351672; (TS23, RNA in situ) PMID:18351672; 1 more
- Zfp618: (TS20, RNA in situ) PMID:34722506
- Zfp750: (TS23, RNA in situ) PMID:21267068
